Organism: Homo sapiens
Source: miEAA, GO Annotations indirect mature

microRNAs (20):
- hsa-miR-1193
- hsa-miR-147a
- hsa-miR-335-5p
- hsa-miR-338-3p
- hsa-miR-3650
- hsa-miR-370-5p
- hsa-miR-382-3p
- hsa-miR-3911
- hsa-miR-3974
- hsa-miR-4434
- hsa-miR-4516
- hsa-miR-4531
- hsa-miR-493-3p
- hsa-miR-5703
- hsa-miR-574-5p
- hsa-miR-615-3p
- hsa-miR-644a
- hsa-miR-6770-5p
- hsa-miR-6867-5p
- hsa-miR-7847-3p

microRNA set: dendritic branch (GO:0044307)
